# PMC6385204-41419 2019 1427 MOESM1 ESM.xlsx-Diff Data UP-Annotation

Organism: Homo sapiens
Source: Enrichr library Rummagene signatures
Set type: gene sets mined from supplementary tables of open-access papers
Resource: https://rummagene.com/

Labelled up (238):
AASS, ABCD3, ADAM10, ADAMTS1, AFTPH, ALCAM, AMD1, ANXA1, AQP1, ARID4A, ARID4B, ARL2BP, ARPC5, ASPM, ATP11B, ATP1B1, ATP2B1, ATRX, BASP1, BAZ1A, BBX, BCLAF1, BDNF, CALD1, CAPG,
CARNMT1, CCN2, CCND1, CCNL1, CDK6, CELF1, CELF2, CELF4, CENPF, CEP170, CHD1, CHORDC1, CITED2, CLTC, CNN2, CNOT2, COL8A1, COX6A1, CP, CSNK1A1, CTNNB1, CYP1B1, CYRIB, DCUN1D1, DDX3X,
DHX15, DNAJC2, DNTTIP2, DUSP6, DYRK1A, EEIG2, EFNB2, EIF4A2, EIF4G2, EIF5, ENC1, ENY2, ETS1, ETV1, EWSR1, EXOC5, FAM91A1, FBN2, FBXO33, FGFR2, FMNL1, FMR1, FRMD4A, FXR1, GGNBP2,
GNAI2, GOLGA4, HBE1, HIF1A, HIVEP1, HNRNPA3, HNRNPU, HSP90AA1, HSP90AA4P, HSP90B1, HSP90B2P, HSPA5, HSPD1, HSPH1, ID1, IER5L, IFITM2, IFITM3, IL6ST, IQGAP2, KCTD12, KIF14, KLF9, KMT2E, KPNA4,
KRTAP1-1, KRTAP1-3, KRTAP1-4, KRTAP1-5, LMAN1, MAP2K4, MAP3K7, MBNL1, MBNL2, MEF2A, MEST, MGAT2, MKLN1, MTAP, MTF2, NAA15, NEMF, NFIB, NFIX, NIPBL, NOL8, NOP58, NUFIP2, PAFAH1B1, PAK3,
PAPOLA, PCDH9, PDCD10, PDIA3, PDIA4, PDLIM5, PHF3, PHIP, PICALM, PKM, PLEKHA1, PLK3, PLOD2, PLS3, PNISR, PNN, POLR3G, PPIA, PPIG, PPP1CB, PPP2R5C, PPP3CA, PPP4R2, PRPF40A, PSMD1,
PTBP2, PTEN, PURA, PURB, RAB18, RAB1A, RAB6A, RAB6C, RAB6D, RAPGEF2, RBM25, RBM27, RBM39, RBMS1, RBMX, RBPMS, RIF1, RND3, RNF11, RPSA, RPSA2, RSRC2, S100A6, SAT1, SBNO1,
SEC62, SEMA3A, SEPTIN7, SF3B1, SFRP1, SGK1, SH3GLB1, SHISA2, SLC39A10, SLC48A1, SLMAP, SMC3, SMOX, SORBS1, SP3, SPEN, SRPRA, STAG1, STAG2, STT3B, SYNCRIP, TAF1D, TAOK1, TCF12, TCF4,
TENT4B, THOC2, TIA1, TJP1, TMEM167B, TNPO1, TOP1, TOP2B, TPM1, TPR, TRA2B, TRPS1, TTC3, TUBA4A, TUBB6, U2SURP, UPF2, USO1, USP15, USP16, USP47, WAPL, WASHC4, WWP1, XPR1,
XRN2, ZBTB20, ZC3H11A, ZC3H11B, ZC3H15, ZFC3H1, ZFHX3, ZFP36L1, ZNF148, ZNF267, ZNF281, ZNF292, ZSWIM6

Study: PMC6385204
